Organism: Mus musculus
Source: miEAA, miRTarBase mature

microRNAs (6):
mmu-miR-546, mmu-miR-3089-5p, mmu-miR-24-3p, mmu-miR-1195, mmu-miR-493-3p, mmu-miR-3106-5p

microRNA set: Saysd1
